Disease: diphthamide deficiency syndrome 1
Species: Xenopus tropicalis
Database: Alliance of Genome Resources disease annotations
Description: A diphthamide deficiency syndrome that has material basis in homozygous or compound heterozygous mutation in the DPH1 gene on chromosome 17p13.3.
Identifier: DOID:0070477
Synonyms: DEDSSH1; developmental delay with short stature, dysmorphic facial features, and sparse hair 1; developmental delay with short stature, dysmorphic features, and sparse hair; DPH1-RELATED CONDITION; DPH1 syndrome; Loucks-Innes syndrome
Parent terms: is a diphthamide deficiency syndrome; is a syndrome; is a Growth Disorders; is a Psychomotor Disorders; is a Craniofacial Abnormalities
Evidence codes: IEA electronic annotation

Associated genes (1):
- dph1 (diphthamide biosynthesis 1): implicated via orthology, IEA based on DPH1 (Hsa), Dph1 (Mmu)
